Organism: Homo sapiens
Source: DisGeNET, curated associations
Class: Disease or Syndrome

Associated genes (7):
- GNAS (GNAS complex locus): score 0.46; CTD; 2 papers
- KISS1R (KISS1 receptor): score 0.36; CTD; 0 papers
- MKRN3 (makorin ring finger protein 3): score 0.34; CTD; 1 papers
- GNRH1 (gonadotropin releasing hormone 1): score 0.31; CTD; 1 papers
- IGF1 (insulin like growth factor 1): score 0.31; CTD; 1 papers
- LHB (luteinizing hormone subunit beta): score 0.30; CTD; 1 papers
- PTGS2 (prostaglandin-endoperoxide synthase 2): score 0.30; CTD; 1 papers

Disease: Precocious Puberty
UMLS: C0034013
